Curated Gene Ontology annotations of one organism
Evidence codes: EXP inferred from experiment; IDA direct assay

cyanidin 3-O-glucoside biosynthetic process (biological process, GO:0033485)
- 3GT1 (Anthocyanidin 3-O-galactosyltransferase 3GT1): involved in, IDA PMID:35651780
- 3GT6 (Anthocyanidin 3-O-galactosyltransferase 3GT6): involved in, IDA PMID:35651780

positive regulation of anthocyanin biosynthetic process (biological process, GO:0031542)
- 3GT1: involved in, IDA PMID:35651780
- 3GT6: involved in, IDA PMID:35651780

anthocyanidin 3-O-glucosyltransferase activity (molecular function, GO:0047213)
- 3GT1: enables, IDA PMID:35651780
- 3GT6: enables, IDA PMID:35651780

cyanidin 3-O-galactosyltransferase activity (molecular function, GO:0102454)
- 3GT1: enables, EXP PMID:35651780
- 3GT6: enables, EXP PMID:35651780

Organism: Rhododendron delavayi
